# positive regulation of cell fate determination

Organism: Mus musculus
Source: Gene Ontology annotations
Aspect: biological process
Evidence codes: NAS non-traceable author statement

Any process that activates or increases the frequency, rate or extent of cell fate determination.

Complexes and other annotated entities (1):
- Tenascin-X complex: involved in, NAS PMID:25793578

Identifier: GO:1905935
Synonyms: up regulation of cell fate determination; up-regulation of cell fate determination; upregulation of cell fate determination
Parent terms: is a positive regulation of cellular process; is a positive regulation of developmental process; is a regulation of cell fate determination
Regulates: positively regulates cell fate determination
